hsa05211 Renal cell carcinoma
Homo sapiens, miEAA, miRWalk Pathways mature

microRNAs (181):
hsa-let-7a-5p, hsa-let-7b-5p, hsa-let-7c-5p, hsa-let-7e-5p, hsa-let-7g-5p, hsa-let-7i-5p, hsa-miR-1-3p, hsa-miR-100-5p, hsa-miR-101-3p, hsa-miR-103a-3p, hsa-miR-106a-5p, hsa-miR-106b-3p, hsa-miR-106b-5p, hsa-miR-107, hsa-miR-10a-5p, hsa-miR-10b-5p, hsa-miR-122-5p, hsa-miR-1229-3p, hsa-miR-124-3p, hsa-miR-125a-5p, hsa-miR-125b-5p, hsa-miR-126-3p, hsa-miR-1260b, hsa-miR-1262, hsa-miR-128-3p,
hsa-miR-129-1-3p, hsa-miR-1296-5p, hsa-miR-1301-3p, hsa-miR-1303, hsa-miR-130a-3p, hsa-miR-130b-3p, hsa-miR-130b-5p, hsa-miR-132-3p, hsa-miR-133a-3p, hsa-miR-133b, hsa-miR-134-5p, hsa-miR-137-3p, hsa-miR-138-5p, hsa-miR-140-5p, hsa-miR-141-3p, hsa-miR-142-3p, hsa-miR-143-3p, hsa-miR-145-5p, hsa-miR-146b-3p, hsa-miR-146b-5p, hsa-miR-147a, hsa-miR-148b-3p, hsa-miR-149-3p, hsa-miR-149-5p, hsa-miR-150-5p,
hsa-miR-152-3p, hsa-miR-155-5p, hsa-miR-15a-5p, hsa-miR-15b-5p, hsa-miR-16-5p, hsa-miR-17-5p, hsa-miR-181a-5p, hsa-miR-181b-5p, hsa-miR-181c-5p, hsa-miR-181d-5p, hsa-miR-182-5p, hsa-miR-183-5p, hsa-miR-184, hsa-miR-185-5p, hsa-miR-186-5p, hsa-miR-18a-3p, hsa-miR-18a-5p, hsa-miR-191-5p, hsa-miR-192-5p, hsa-miR-193b-3p, hsa-miR-193b-5p, hsa-miR-194-5p, hsa-miR-195-5p, hsa-miR-199a-3p, hsa-miR-199b-5p,
hsa-miR-19b-3p, hsa-miR-200b-3p, hsa-miR-200c-3p, hsa-miR-205-5p, hsa-miR-206, hsa-miR-208a-3p, hsa-miR-20a-5p, hsa-miR-20b-5p, hsa-miR-21-5p, hsa-miR-215-5p, hsa-miR-216a-5p, hsa-miR-217-5p, hsa-miR-218-5p, hsa-miR-221-3p, hsa-miR-222-3p, hsa-miR-224-5p, hsa-miR-23a-3p, hsa-miR-23b-3p, hsa-miR-24-3p, hsa-miR-25-3p, hsa-miR-26b-5p, hsa-miR-27b-3p, hsa-miR-28-5p, hsa-miR-296-3p, hsa-miR-29a-3p,
hsa-miR-29b-3p, hsa-miR-29c-3p, hsa-miR-302a-3p, hsa-miR-302b-3p, hsa-miR-302c-3p, hsa-miR-302d-3p, hsa-miR-30a-3p, hsa-miR-30a-5p, hsa-miR-30c-5p, hsa-miR-31-5p, hsa-miR-32-5p, hsa-miR-320a-3p, hsa-miR-320b, hsa-miR-324-3p, hsa-miR-324-5p, hsa-miR-330-3p, hsa-miR-331-3p, hsa-miR-335-5p, hsa-miR-337-3p, hsa-miR-339-5p, hsa-miR-33a-5p, hsa-miR-340-5p, hsa-miR-342-3p, hsa-miR-346, hsa-miR-34a-5p,
hsa-miR-34b-3p, hsa-miR-34b-5p, hsa-miR-34c-5p, hsa-miR-361-5p, hsa-miR-372-3p, hsa-miR-373-3p, hsa-miR-374a-5p, hsa-miR-375-3p, hsa-miR-376a-3p, hsa-miR-377-3p, hsa-miR-378a-3p, hsa-miR-378a-5p, hsa-miR-383-5p, hsa-miR-423-3p, hsa-miR-423-5p, hsa-miR-424-5p, hsa-miR-425-5p, hsa-miR-429, hsa-miR-4326, hsa-miR-433-3p, hsa-miR-449a, hsa-miR-449b-5p, hsa-miR-451a, hsa-miR-483-5p, hsa-miR-484,
hsa-miR-489-3p, hsa-miR-497-5p, hsa-miR-500a-3p, hsa-miR-503-5p, hsa-miR-504-5p, hsa-miR-518b, hsa-miR-519c-3p, hsa-miR-519d-3p, hsa-miR-520g-3p, hsa-miR-520h, hsa-miR-562, hsa-miR-608, hsa-miR-615-3p, hsa-miR-622, hsa-miR-633, hsa-miR-652-3p, hsa-miR-7-5p, hsa-miR-708-5p, hsa-miR-744-5p, hsa-miR-766-3p, hsa-miR-769-5p, hsa-miR-877-3p, hsa-miR-9-5p, hsa-miR-92a-3p, hsa-miR-92b-3p,
hsa-miR-93-3p, hsa-miR-93-5p, hsa-miR-935, hsa-miR-96-5p, hsa-miR-98-5p, hsa-miR-99a-5p
